Set: Small Pubis MP:0004692
Species: Mus musculus
Database: Enrichr library MGI Mammalian Phenotype Level 4 2024
Set type: genes associated with a phenotype
Resource: http://www.informatics.jax.org/

Genes (9):
Duox2, Lrrk1, Arid4a, Chst12, Alx4, Pappa, Kl, Pitx1, Sox9
